# polyphosphate catabolic process

Organism: Candida albicans SC5314
Source: Gene Ontology annotations
Aspect: biological process
Evidence codes: IBA biological aspect of ancestor; IGI genetic interaction

The chemical reactions and pathways resulting in the breakdown of a polyphosphate, the anion or salt of polyphosphoric acid.

Genes annotated directly (3):
- PPX1: acts upstream of or within, IGI with CGD:CAL0000182615 PMID:35575514
- PHM5 (endopolyphosphatase): acts upstream of or within, IGI with CGD:CAL0000180862 PMID:35575514 | involved in, IBA
- CAALFM_C703500WA (putative serine/threonine-protein phosphatase): involved in, IBA

Identifier: GO:0006798
Synonyms: polyphosphate breakdown; polyphosphate catabolism; polyphosphate degradation
Parent terms: is a polyphosphate metabolic process; is a catabolic process
